# negative regulation of protein localization to cell surface

Organism: Canis lupus familiaris
Source: Gene Ontology annotations
Aspect: biological process
Evidence codes: IBA biological aspect of ancestor; IEA electronic annotation

Any process that stops, prevents, or reduces the frequency, rate or extent of protein localization to the cell surface.

Genes annotated directly (1):
- GOPC (golgi associated PDZ and coiled-coil motif containing): involved in, IBA; IEA

Genes annotated directly: involved in, IEA (5):
ACTN2 COMMD1 GPM6B NEDD4L TAX1BP3

Identifier: GO:2000009
Synonyms: negative regulation of protein localisation at cell surface; negative regulation of protein localization at cell surface
Parent terms: is a negative regulation of protein localization; is a regulation of protein localization to cell surface
Regulates: negatively regulates protein localization to cell surface
